Organism: Homo sapiens
Source: miEAA, NPInter mature

microRNAs (12):
hsa-miR-10a-3p, hsa-miR-10b-3p, hsa-miR-378a-5p, hsa-miR-378b, hsa-miR-378c, hsa-miR-378d, hsa-miR-378e, hsa-miR-378f, hsa-miR-378h, hsa-miR-378i, hsa-miR-422a, hsa-miR-874-3p

microRNA set: RP4-794H19.4
